MP:0010380 abnormal inner cell mass apoptosis
Mus musculus, Enrichr library MGI Mammalian Phenotype 2017

Set type: genes associated with a phenotype

Genes (25):
Cops5, Nbn, Nle1, Ube2i, Cdx2, Prpf19, Taf10, Dmbt1, Odc1, Gins1, Kat8, Cdk7, Dab2, Chordc1, Smarca5, Dad1, Zpr1, Ncapg2, Nusap1, Mad2l1, Nanog, Ahctf1, Hspa5, Terf1, Smarcb1
